Conjugation of carboxylic acids
Homo sapiens, miEAA, miRPathDB Reactome mature

microRNAs (7):
hsa-let-7a-2-3p, hsa-let-7g-3p, hsa-miR-3191-5p, hsa-miR-374b-5p, hsa-miR-4797-5p, hsa-miR-6758-3p, hsa-miR-6847-5p
